# NFYA (nuclear transcription factor Y subunit alpha)

Organism: Homo sapiens
Source: RegNetwork

Targets (2061):
AAMDC, AARS1, ABCA11P, ABCB1, ABCB8, ABL1, ABO, ABR, ACAP2, ACAT1, ACBD7, ACD, ACKR2, ACLY, ACOT2, ACOT7, ACOT8, ACSL5, ACSM3, ACSS1, ACTB, ACTL6B, ACTMAP, ACTN1, ACTR1A,
ACTR5, ADAM9, ADAMTS16, ADAMTS6, ADAMTSL5, ADCY6, ADD1, ADGRF3, ADH1C, ADHFE1, ADISSP, ADK, ADM, AEN, AFMID, AGBL5, AGFG2, AGMAT, AGPAT1, AGPAT5, AIG1, AIMP2, AIRIM, AK2, AKAP14,
AKAP8, AKAP8L, AKR1E2, AKT1S1, ALDH6A1, ALG11, ALG12, ALKBH6, ALKBH7, AMER1, AMIGO3, AMN1, AMPD3, ANAPC5, ANK3, ANKEF1, ANKHD1, ANKHD1-EIF4EBP3, ANKMY2, ANKRD11, ANKRD12, ANKRD16, ANKRD24, ANKRD28, ANKRD37,
ANKRD39, ANKRD54, ANKZF1, ANP32E, AP1B1P1, AP2A1, AP3D1, AP3M2, AP4M1, APOA2, APOC1, APOC2, APOE, APPBP2, APPL1, APTX, ARHGAP11A, ARHGAP11B, ARHGAP19, ARHGAP19-SLIT1, ARHGAP21, ARHGAP22, ARHGAP33, ARHGDIG, ARHGEF10,
ARHGEF3-AS1, ARID4A, ARID4B, ARID5A, ARL15, ARL16, ARL2, ARL2-SNX15, ARL4A, ARL6IP6, ARMC1, ARMC6, ARMH1, ARRB2, ARRDC3-AS1, ARRDC4, ARVCF, ARX, ASB7, ASF1A, ASF1B, ASGR1, ASPM, ASPSCR1, ASS1,
ATAD2, ATAD3B, ATF2, ATF4, ATF7, ATG2A, ATG4A, ATM, ATP2A1-AS1, ATP5F1B, ATP5F1E, ATP5IF1, ATP5MC1, ATP5MC2, ATP5MK, ATXN2L, AURKA, AURKB, AZIN2, B3GALT6, B9D1, BABAM1, BACE1-AS, BAGE, BAGE2,
BAGE3, BAGE4, BAGE5, BAHCC1, BAHD1, BAIAP2, BAMBI, BARHL1, BARHL2, BASP1P1, BAZ1B, BAZ2B, BBX, BCAS3, BCL2L2, BCL2L2-PABPN1, BCL7B, BCL7C, BEST1, BHLHE23, BICD2, BLK, BLM, BLOC1S3, BLOC1S6,
BNC2, BNIP5, BORCS6, BORCS8, BORCS8-MEF2B, BPGM, BRCA1, BRD2, BRD8, BRICD5, BRMS1L, BRPF3, BRWD1-AS1, BST2, BTBD1, BTD, BTG1, BTN3A1, BTN3A2, BTN3A3, BUB1, BUB3, BUD23, C10orf105, C10orf143,
C12orf57, C16orf95, C19orf73, C19orf84, C21orf58, C22orf39, C3orf18, C5orf22, C6orf47, C9orf78, C9orf85, CA5A, CAB39L, CABIN1, CABLES2, CACNA1G, CACNB4, CACNG7, CACUL1, CALM2, CALM3, CALN1, CALR, CALR3, CALU,
CAMKK1, CAMTA1, CAND1, CANX, CARMIL1, CASP2, CAT, CATSPERZ, CAVIN1, CBS, CBX5, CBX8, CCDC102A, CCDC116, CCDC117, CCDC146, CCDC148, CCDC149, CCDC159, CCDC167, CCDC18, CCDC191, CCDC28A, CCDC32, CCDC59,
CCDC61, CCHCR1, CCL14, CCNB1, CCNB1IP1, CCNB2, CCND2, CCND3, CCNF, CCNG1, CCNG2, CCNL2, CCP110, CCT6A, CCT6A2P, CCT8, CCZ1, CCZ1B, CCZ1P-OR7E38P, CD7, CD74, CDC14B, CDC20, CDC23, CDC45,
CDC6, CDCA2, CDCA3, CDCA4, CDK16, CDK19, CDK2, CDK2AP2, CDKN1B, CDKN2D, CDKN3, CDNF, CEBPA, CECR2, CELA2B, CENPA, CENPBD2P, CENPC, CENPF, CENPI, CENPK, CENPM, CENPX, CEP152, CEP192,
CEP41, CEP57, CEP89, CERS6, CETN2, CETN3, CFAP184, CFAP36, CFAP43, CFL1, CGB1, CGB2, CGREF1, CHAC1, CHAF1A, CHASERR, CHCHD3, CHCHD6, CHD6, CHD8, CHFR, CHKA, CHKB-DT, CHLSN, CHP1,
CHTF18, CIITA, CITED4, CKAP2, CKAP2L, CKAP5, CKB, CKMT1A, CKMT1B, CKS1B, CKS2, CLEC4C, CNBP, CNEP1R1, CNN2, CNOT1, CNOT3, CNOT6, COA4, COL6A1, COPE, COPS4, COPZ1, COQ10B, COQ8A,
COTL1, COX7B, CPS1, CPTP, CRAMP1, CREB3L2, CREB3L3, CREB3L4, CREBRF, CRELD1, CRELD2, CRHR1, CRKL, CRLF1, CRMP1, CRY2, CRYZL1, CS, CSF3, CSKMT, CSNK1G3, CTH, CTNNBIP1, CTPS1, CXCL9,
CYB5B, CYB5R5, CYCS, CYGB, CYLD, CYP2A6, CYP2R1, DACT3, DAG1, DANCR, DAPK3, DCAF1, DCAF11, DCAF15, DCAF7, DCAKD, DCK, DCTN3, DCTN4, DCUN1D4, DCXR, DDA1, DDIT3, DDT, DDTL,
DDX10, DDX11, DDX12P, DDX19B, DDX24, DDX39A, DDX49, DDX50, DEDD2, DELE1, DEPDC1B, DEXI, DGCR8, DHCR24, DHCR7, DHRS2, DHTKD1, DHX57, DICER1, DIP2A, DIP2A-IT1, DKK2, DLD, DLGAP5, DLX1,
DLX6, DMAC2, DNAAF3, DNAAF8, DNAI3, DNAJB5, DNAJB9, DNAJC12, DNAJC22, DNAJC27-AS1, DNAJC3, DNM2, DOCK4, DOLPP1, DPCD, DPF1, DPP3, DPYSL2, DRC10, DRC3, DRC9, DROSHA, DTL, DTYMK, DUSP10,
DUSP19, DUSP23, DYDC1, DYNLL1, E2F3, E2F8, EBI3, ECSIT, ECT2, EDEM3, EDF1, EDN3, EEF1E1, EEF1E1-BLOC1S5, EEF2, EEF2K, EEIG1, EFCAB11, EFCAB12, EFCAB14, EFNA5, EFNB2, EHBP1, EHF, EIF1,
EIF2AK3, EIF2S3, EIF3F, EIF3L, EIF4A1, EIF4E, EIF4G2, EIF5, EIF5A, EIF5A2, ELAVL1, ELAVL2, ELK1, ELMO1, ELMOD2, ELOVL3, ELOVL5, EMC2, EMC6, EMC9, EMD, EMSY, ENOPH1, ENOX2, ENPP3,
ENSA, ENTPD3-AS1, EPB41, EPM2AIP1, ERAP1, ERBB3, ERCC2, ERCC8, ERG28, ERGIC2, ERICH1, ERRFI1, ERV3-1, ERVK13-1, ESCO2, ESPL1, ESR2, ESS2, ESYT1, ETF1, ETFA, ETFB, ETFDH, ETV4, ETV5,
EVI5L, EXD1, EXOC4, EXOSC1, EXOSC2, EZH2, F11R, F13B, FAABTP, FAAP20, FAAP24, FABP1, FABP3, FAHD1, FALEC, FAM110A, FAM117A, FAM117B, FAM120AOS, FAM156A, FAM156B, FAM161B, FAM162A, FAM170B-AS1, FAM204A,
FAM217B, FAM32A, FAM76B, FANCA, FANCF, FANCG, FAR1, FARP2, FARSA, FAS, FASTKD3, FBXL20, FBXO24, FBXO25, FBXO5, FBXO8, FCGR3B, FCHO1, FDFT1, FDPS, FER, FGD5-AS1, FGF4, FGL1, FHIP1B,
FHIP2B, FHOD1, FICD, FIMP1, FKBP14, FKBP1B, FKBP8, FLAD1, FLII, FLJ30679, FLJ37201, FLVCR1-DT, FLYWCH2, FMO4, FNBP4, FOXJ1, FOXN3, FOXP1, FOXP3, FOXRED1, FRYL, FSD2, FTCD, FUT2BP, FUT6,
FUT8-AS1, FXR2, G3BP1, GABRR1, GADD45A, GADD45B, GALT, GANAB, GARS1-DT, GART, GATA2, GATAD2A, GATAD2B, GBA1, GBA1LP, GBF1, GBP2, GBP5, GBX1, GCAT, GCDH, GCNT1, GCSH, GDF2, GDI2,
GET3, GFI1B, GFPT2, GGCT, GGH, GHITM, GID4, GLB1L2, GLO1, GLRX5, GLS, GLTP, GLUL, GLYR1, GM2A, GMPPB, GNA12, GNAI2, GNAZ, GOLGA2, GOLIM4, GOLPH3L, GOLT1B, GOT1, GPANK1,
GPHN, GPR108, GPR137C, GPR179, GPX4, GRHL3, GRK6, GRN, GSK3B, GSTZ1, GTF2E1, GTF2IRD1, GTF2IRD1P1, GTF3C1, GTF3C5, GTPBP3, GTSE1, GUSBP15, GUSBP2, GUSBP3, GYS1, H1-2, H1-3, H1-4, H1-5,
H2AC1, H2AC11, H2AC12, H2AC13, H2AC17, H2AC18, H2AC19, H2AC21, H2AC25, H2AC4, H2AC6, H2AC7, H2AC8, H2AX, H2AZ2, H2BC1, H2BC11, H2BC12, H2BC13, H2BC15, H2BC18, H2BC20P, H2BC21, H2BC26, H2BC4,
H2BC5, H2BC7, H2BC8, H2BC9, H3-3B, H3C1, H3C10, H3C12, H3C14, H3C15, H3C2, H3C4, H3C7, H4C1, H4C3, H4C7, HACL2, HAPSTR1, HAS2-AS1, HBA1, HBA2, HBB, HBG1, HBG2, HBP1,
HBQ1, HCG25, HCG27, HCP5, HDAC4, HDGFL2, HDHD5-AS1, HEPACAM, HERC2, HERPUD1, HES1, HES6, HEXIM1, HEXIM2, HEY1, HIBADH, HIGD1A, HINT2, HIP1, HLA-B, HLA-C, HLA-DQB1, HLA-DRA, HLA-E, HM13-AS1,
HMCN1, HMG20B, HMGA1, HMGA2, HMGB1, HMGB2, HMGB3, HMGCR, HMGCS1, HMGN1, HMGN2, HMGN3, HNRNPA1, HNRNPA1P10, HNRNPAB, HNRNPC, HNRNPH2, HNRNPK, HNRNPL, HNRNPLL, HNRNPUL1, HNRNPUL2, HNRNPUL2-BSCL2, HOMEZ, HOXA-AS3,
HOXA2, HOXB4, HOXB7, HPCAL4, HRAS, HS2ST1, HSCB, HSD17B10, HSD17B11, HSD17B12, HSF2, HSP90B1, HSPA1B, HSPA1L, HSPA4, HSPA5, HSPB6, HYCC1, HYCC2, HYKK, HYLS1, IARS1, IBTK, ID2, IDH3G,
IFIT5, IFT122, IFT140, IFT27, IGF2BP3, IGSF9B, IK, IKZF5, IL1RAPL1, IL23A, IL6ST, ILF2, IMMP1L, IMP3, IMP4, INCENP, ING3, INGX, INKA2-AS1, INTS11, IRF1, IRF8, IRGM, ISCA2, ISL2,
ISOC2, ISX, ITGA4, IVNS1ABP, JAKMIP1, JMJD8, JPT1, JPT2, JUN, JUP, KANSL1, KANSL2, KAT2A, KAT6B, KATNAL2, KATNB1, KBTBD13, KBTBD3, KBTBD8, KCNA1, KCNAB2, KCNJ2-AS1, KCNMB3, KCNN2, KCNQ1OT1,
KCNQ3, KCTD2, KCTD7, KCTD9, KDM3A, KDM4A, KDM4A-AS1, KDM4B, KDM4D, KDM6B, KGD4, KHSRP, KIAA0319L, KIF14, KIF18A, KIF18B, KIF1B, KIF24, KIFC2, KLC4, KLF10, KLF11, KLF13, KLF9, KLHDC10,
KLHL13, KLHL4, KMT2E-AS1, KMT5A, KMT5C, KPNA2, KPNA4, KPNB1, KRABD5, KRI1, KRT19, KRT83, KRTAP5-AS1, KYAT3, L3MBTL2, LAMA4, LAPTM5, LBR, LCA5, LCLAT1, LCMT1, LCN12, LDB1, LENG1, LETMD1,
LFNG, LIAS, LIMA1, LIN52, LINC00624, LINC00642, LINC00654, LINC00674, LINC00839, LINC00921, LINC00934, LINC00938, LINC00944, LINC01003, LINC01089, LINC01193, LINC01252, LINC01257, LINC01446, LINC01554, LINC01619, LINC01623, LINC01881, LINC02226, LINC03040,
LINS1, LIPG, LITATS1, LIX1, LMAN2, LMAN2L, LMBR1L, LMCD1-AS1, LMLN, LMO2, LMOD1, LOC100129917, LOC100130238, LOC100132215, LOC100133315, LOC100506100, LOC100507373, LOC256880, LOC339166, LOC339874, LOC344967, LOC391322, LOC442028, LOC554206, LOC643406,
LOC645513, LOC730101, LOC93622, LPCAT3, LPIN1, LPXN, LRATD1, LRCH4, LRIG1, LRP12, LRRC14, LRRC45, LRRC4C, LRRC74B, LSM1, LUC7L2, M6PR, MAB21L2, MACO1, MAD2L1BP, MAF1, MAGT1, MAMSTR, MANF, MANSC1,
MAP2K3, MAP3K14, MAP3K20-AS1, MAP3K9, MAPKAPK3, MARCHF8, MAST3, MAT1A, MAT2B, MBD6, MCCC1, MCCC2, MCM3, MCM3AP-AS1, MCM5, MCUB, MDC1, MECP2, MED13, MED15P9, MED19, MED24, MED7, MEF2B, MEG8,
MEIOSIN, MEIS1, MEIS1-AS3, METTL13, MEX3C, MGAT2, MID1IP1, MIIP, MIR1224, MIR1238, MIR1244-1, MIR1244-2, MIR1244-3, MIR1307, MIR130B, MIR1469, MIR148A, MIR1908, MIR22, MIR223, MIR22HG, MIR301A, MIR301B, MIR3143, MIR3153,
MIR3651, MIR3652, MIR3655, MIR3917, MIR4258, MIR4449, MIR4466, MIR4471, MIR4479, MIR4508, MIR4514, MIR4531, MIR4540, MIR4666A, MIR4691, MIR4714, MIR4723, MIR4781, MIR4999, MIR5187, MIR548AO, MIR548H4, MIR638, MIR639, MIR651,
MIR658, MIR9-1, MIR9-2, MIR933, MIR935, MIS12, MKRN1, MLEC, MLH1, MLYCD, MMAB, MND1, MNS1, MNX1, MON1B, MORC2, MORF4L2-AS1, MORN4, MOSPD3, MPC2, MPV17L2, MPZL1, MRE11, MRGPRF, MROH1,
MRPL11, MRPL18, MRPL20-AS1, MRPL35, MRPL41, MRPL47, MRPL49, MRPL51, MRPS12, MRPS9, MSANTD4, MSH5, MSH5-SAPCD1, MSH6, MSL3, MSMO1, MSTO1, MSTO2P, MTFR2, MTHFD2, MTMR12, MTMR4, MTO1, MTOR, MTR,
MTRFR, MUC22, MUC6, MVD, MXD1, MXD3, MXD4, MYEOV, MYH10, MYL11, MYT1, MZF1-AS1, MZT1, NADK2, NADSYN1, NAGA, NAIF1, NALF2, NANOS1, NAP1L4, NAT1, NAV2, NBEAL2, NBR1, NCAPG2,
NCDN, NCK1, NDE1, NDUFA6, NDUFAF8, NDUFB11, NDUFS8, NEK2, NEU1, NEURL4, NF2, NFATC2IP, NFATC4, NFE2L1, NFKB2, NFKBIB, NFU1, NFYA, NFYB, NFYC, NFYC-AS1, NGDN, NIF3L1, NIFK-AS1, NINJ2,
NIPAL3, NLGN2, NLRP2, NMNAT1, NOL6, NONO, NOTUM, NPHP4, NPTX2, NR2F1, NR2F2, NR3C2, NR5A1, NSD3, NSMCE1, NSMCE4A, NT5DC1, NT5DC2, NUAK2, NUBP2, NUCB1, NUCB2, NUCLEOLIN, NUDC, NUDCD2,
NUDT13, NUDT16, NUDT18, NUDT2, NUDT21, NUMA1, NUMB, NUP214, NUP37, NUP43, NUP62CL, NUP93, NUS1, NUSAP1, OARD1, OAT, OAZ1, OCIAD1, ODAD3, ODF2, OGG1, OIP5, OLMALINC, OPA3, ORC3,
ORMDL1, ORMDL2, OS9, OSBP, OSBPL9, OTUD5, OTULINL, P2RX6, P2RX6P, P2RX7, P2RY8, P4HB, PA2G4, PABPN1, PACS2, PACSIN2, PAF1, PAIP2B, PAK4, PANK1, PANK2, PANX1, PARN, PARS2, PASK,
PAX6, PAXIP1-AS2, PBX1, PC, PCDH9, PCF11, PCLAF, PCNA, PCNA-AS1, PCNT, PCP4L1, PCSK4, PCSK6, PCYOX1L, PDCD4, PDCD4-AS1, PDE1B, PDE6D, PDGFRB, PDIA2, PDIA4, PDIA6, PDK4, PDZD11, PDZD7,
PEAK1, PEBP1, PEF1, PEG10, PEG3, PELP1, PER1, PER2, PER3, PET100, PEX16, PEX2, PEX7, PFDN6, PGAP2, PGD, PGP, PGPEP1L, PHF14, PHF19, PHF20, PHF5A, PHF6, PHTF1, PHTF2,
PIDD1, PIK3C2A, PIK3R1, PIK3R3, PILRB, PIMREG, PIN1, PIP4P1, PITPNM1, PITRM1, PITX3, PKP4, PLA2G2A, PLAG1, PLCD3, PLCG1, PLCXD1, PLCXD2, PLEKHG2, PLK1, PLN, PMF1, PMF1-BGLAP, PMS2, PMS2P2,
PMS2P4, PMS2P5, PNKD, PNPLA7, PNPO, PNPT1, PNRC1, PODNL1, PODXL2, POLL, POLR1D, POLR1E, POLR1H, POLR2I, POLR3A, POLR3GL, POLR3K, POLRMT, POPDC3, POTEF, POU2F1, POU3F2, POU3F3, PPFIA1, PPFIBP1,
PPIL1, PPM1A, PPM1B, PPP1R10, PPP1R13L, PPP1R15B, PPP1R17, PPP1R7, PPP2R1A, PPP2R5A, PPP2R5C, PPP2R5D, PPP2R5E, PPP3CA, PPP6R3, PPWD1, PQBP1, PRADC1, PRCP, PRDM10, PRDM10-DT, PRDM11, PRDM2, PRICKLE3, PRKACA,
PRMT1, PRMT2IP, PROSER3, PRPF31, PRPF39, PRPF40A, PRPF40B, PRR11, PRR14, PRRC2A, PRSS3, PSAT1, PSMA3, PSMA3-AS1, PSMA5, PSMB3, PSMC3IP, PSMD4, PSME2, PSME3IP1, PSMG4, PSRC1, PTBP1, PTCD3, PTCH1,
PTMA, PTPN4, PTPN6, PTPRA, PURG, PWWP2A, PXMP4, PXN-AS1, PYCR3, QRSL1, QSOX1, QTGAL, R3HDM1, RAB11B, RAB11B-AS1, RAB3A, RAB40B, RAB40C, RAB4B, RAB4B-EGLN2, RAB5B, RAB8A, RABGAP1, RABL3, RAD54B,
RAD54L, RAD9A, RAD9B, RAE1, RAP2B, RASA4, RASGEF1C, RASSF7, RAX2, RBL1, RBM10, RBM14, RBM14-RBM4, RBM15, RBM23, RBM27, RBM3, RBM4, RBMX, RBMXL1, RBP5, RBX1, RCL1, RCN2, RDH14,
RDX, RECQL, RECQL5, REEP6, RELCH, RFPL3, RFWD3, RFX1, RFX5, RFXANK, RGS11, RGS9BP, RHBG, RHEB, RHOB, RHOT1, RHPN1-AS1, RIMS1, RIPOR3, RITA1, RMI2, RMST, RNF13, RNF17, RNF181,
RNF20, RNF26, RNF4, RNF41, RNF5, RNF5P1, RNF6, RNF7, RNFT2, ROCK1P1, ROGDI, RPAIN, RPL13A, RPL13AP5, RPL14, RPL18, RPL18A, RPL23A, RPL3L, RPLP0, RPLP1, RPN2, RPS15A, RPS2, RPS6KA5,
RPSA2, RPUSD1, RPUSD2, RPUSD3, RRAGC, RRBP1, RRM2, RSRC2, RTN2, RUMY1, RUMY2, RUMY4, RUSC1-AS1, RXRB, SACK1D, SACM1L, SAMTOR, SAP130, SAPCD2, SARNP, SCAI, SCAND3, SCARNA13, SCD, SCFD2,
SCLT1, SCLY, SCOC-AS1, SCYL3, SDF2L1, SDF4, SEC23B, SEC23IP, SEC61G, SEL1L, SELENOK, SELENOO, SEMA4D, SEPTIN7P2, SEPTIN7P9, SERF2, SERF2-C15ORF63, SERPIND1, SERPINI1, SERTAD3, SETD3, SETD5, SETDB2, SF1, SFPQ,
SFXN5, SGO1, SGPL1, SH3BGR, SH3GL3, SHARPIN, SHC1, SHH, SHKBP1, SIAH3, SIN3A, SIRT2, SIX4, SIX5, SKA2, SLBP, SLC11A2, SLC13A4, SLC16A4, SLC19A2, SLC1A5, SLC25A17, SLC25A25, SLC25A27, SLC25A28,
SLC25A3, SLC25A42, SLC25A45, SLC25A6, SLC26A2, SLC26A9, SLC27A1, SLC2A6, SLC30A1, SLC30A6, SLC35B1, SLC35E2A, SLC35E2B, SLC35F5, SLC37A1, SLC39A1, SLC39A3, SLC39A5, SLC3A1, SLC43A2, SLC46A3, SLC68A1, SLC7A8, SLC9C2, SLF2,
SLX1A, SLX1A-SULT1A3, SLX1B, SLX1B-SULT1A4, SMA4, SMAD2, SMAP2, SNAI3-AS1, SNHG10, SNHG29, SNORA10, SNORA22, SNORA26, SNORA28, SNORA29, SNORA38, SNORA48, SNORA57, SNORA64, SNORA68, SNORA84, SNORD10, SNORD32A, SNORD33, SNORD34,
SNORD35A, SNORD42A, SNORD42B, SNORD49A, SNORD49B, SNORD4A, SNORD4B, SNORD61, SNORD65, SNORD82, SNORD83B, SNORD94, SNRNP25, SNRPA, SNRPD2, SNRPF, SNX11, SNX32, SOCS5, SOD1, SOD2-OT1, SON, SORT1, SOX18, SOX3,
SP1, SP2, SP3, SP4, SP5, SPAG8, SPAG9, SPANXN2, SPATC1L, SPC25, SPCS2, SPRING1, SPRYD3, SPSB3, SPTLC2, SRF, SRM, SRSF1, SRSF6, SSBP3, SSR4, SSX1, SSX2, SSX2B, SSX2IP,
SSX3, SSX4, SSX4B, SSX5, SSX6P, SSX7, SSX8P, ST7, ST7-OT4, STAG3L1, STAG3L2, STAG3L3, STAG3L4, STAP2, STARD4, STARD7, STAT2, STIL, STIP1, STK11, STK40, STMN1, STMN4, STRIP2, STT3A,
STX5, STXBP5, SUCO, SUDS3, SUFU, SUGT1P3, SULT2A1, SUMO2, SUN2, SUOX, SUPV3L1, SUV39H1, SUZ12, SWSAP1, SYNGAP1, SYNGR4, SYNPR, SYT13, SYVN1, SZT2, TADA2B, TAF1C, TAF4B, TAF6L, TAF8,
TANGO2, TAPBP, TARBP2, TARS2, TATDN2, TBC1D2, TBC1D22B, TBCC, TBCCD1, TBCEL, TBP, TBR1, TCAF1, TCEANC2, TCERG1, TCF19, TCF4, TCP1, TCTA, TCTN2, TCTN3, TDP2, TDRG1, TDRKH, TECPR1,
TECR, TEF, TENM3-AS1, TENT5B, TENT5C, TEPSIN, TERB2, TERF1, TESC, TESK2, TFDP2, TGFB1I1, THAP8, THAP9-AS1, THG1L, THSD1, THUMPD3-AS1, TIAM1, TICRR, TIGAR, TIMM17B, TIMM44, TLCD4, TLE3, TLE6,
TM9SF2, TMA7, TMBIM6, TMED6, TMEM14C, TMEM151A, TMEM160, TMEM161A, TMEM165, TMEM167A, TMEM183A, TMEM183BP, TMEM184C, TMEM192, TMEM200B, TMEM217, TMEM218, TMEM238, TMEM256, TMEM256-PLSCR3, TMEM38A, TMEM45A, TMEM45B, TMEM53, TMEM60,
TMEM70, TMEM88, TMEM9, TMEM94, TMEM97, TMPO, TMTC4, TMX2, TMX2-CTNND1, TNFAIP8, TNFRSF10B, TNFSF11, TNRC18, TNRC6B, TOB1, TOB2, TOM1, TOM1L2, TOMM40, TOMM40L, TOMM70, TOP2A, TP53, TP73, TPCN1,
TPRG1L, TPSAB1, TPSB2, TPSD1, TPST1, TPTE2P5, TPX2, TRADD, TRAF2, TRAF7, TRAFD1, TRAPPC12, TRAPPC6A, TRAPPC6B, TRIM11, TRIM22, TRIM24, TRIM45, TRIP10, TRIQK, TRIR, TRMT10B, TRMT6, TROAP, TSKS,
TSLIG1, TSLIG3C, TSNAXIP1, TSPAN13, TSPAN33, TSPEAR-AS2, TSPYL2, TTBK2, TTC16, TTC21B, TTC41P, TTC9C, TTK, TTLL5, TTN, TTYH3, TUBA1C, TUBB4B, TUG1, TULP3, TUSC2, TUT1, TWIST2, TXNDC5, TXNIP,
TYK2, TYSND1, TYW1, TYW1B, UBALD2, UBB, UBE2F, UBE2F-SCLY, UBE2S, UBE2T, UBFD1, UBP1, UBR5, UBXN11, UCP2, UGT2A1, UHRF1, ULBP2, ULK4, UMAD1, UNG, UPRT, USF1, USF2, USF3,
USP1, USP16, USP21, USP42, UTP23, UVRAG, UVSSA, UXT-AS1, VBP1, VCP, VCX, VCX3B, VEZT, VKORC1, VLDLR-AS1, VMAC, VPS26B, VPS26C, VPS35, VPS36, VRK1, WAPL, WARS1, WASF2, WASHC3,
WBP1, WDCP, WDR3, WDR59, WDR6, WDR62, WDR81, WDR89, WDR97, WHAMM, WHR1, WIPI1, WIZ, WNT16, WTAP, XAB2, XBP1, XPO1, XRCC3, XRCC4, YBX1, YIF1A, YIPF4, YJU2, YJU2B,
YPEL1, YWHAZ, ZAP70, ZBED5-AS1, ZBTB20, ZBTB21, ZBTB22, ZBTB3, ZBTB35, ZBTB5, ZBTB7A, ZBTB7B, ZBTB9, ZC2HC1C, ZC3H7A, ZCCHC14, ZCCHC17, ZDHHC12, ZDHHC5, ZDHHC9, ZFAND6, ZFYVE21, ZFYVE26, ZHX1, ZHX2,
ZHX3, ZIM2, ZKSCAN5, ZMAT4, ZMYM2, ZMYM5, ZMYND10, ZMYND8, ZNF101, ZNF107, ZNF124, ZNF132, ZNF136, ZNF138, ZNF143, ZNF17, ZNF174, ZNF189, ZNF195, ZNF20, ZNF253, ZNF257, ZNF267, ZNF273, ZNF280A,
ZNF280B, ZNF304, ZNF324, ZNF343, ZNF358, ZNF367, ZNF394, ZNF416, ZNF417, ZNF419, ZNF425, ZNF426, ZNF43, ZNF430, ZNF431, ZNF433, ZNF436-AS1, ZNF440, ZNF441, ZNF443, ZNF449, ZNF473, ZNF486, ZNF491, ZNF493,
ZNF503-AS1, ZNF519, ZNF526, ZNF543, ZNF551, ZNF552, ZNF555, ZNF556, ZNF559, ZNF559-ZNF177, ZNF563, ZNF564, ZNF57, ZNF595, ZNF597, ZNF626, ZNF627, ZNF628, ZNF630, ZNF669, ZNF678, ZNF680, ZNF687, ZNF688, ZNF689,
ZNF69, ZNF691, ZNF700, ZNF705D, ZNF707, ZNF709, ZNF714, ZNF718, ZNF726, ZNF738, ZNF77, ZNF772, ZNF774, ZNF775, ZNF776, ZNF788P, ZNF791, ZNF80, ZNF823, ZNF830, ZNF844, ZNF85, ZNF862, ZNF878, ZNF90,
ZNF92, ZNF93, ZNRF2, ZRANB3, ZSCAN2, ZSCAN23, ZSCAN31, ZSWIM1, ZSWIM3, ZSWIM4, ZWINT
